GO term: positive regulation of ERK1 and ERK2 cascade
Species: Gallus gallus
Database: Gene Ontology annotations
Description: Any process that activates or increases the frequency, rate or extent of signal transduction mediated by the ERK1 and ERK2 cascade.
Identifier: GO:0070374
Synonyms: positive regulation of ERK1 and ERK2 signaling pathway; positive regulation of ERK1 and ERK2 signalling pathway; positive regulation of ERK1/2 cascade; up regulation of ERK1 and ERK2 cascade; up-regulation of ERK1 and ERK2 cascade; upregulation of ERK1 and ERK2 cascade
Parent terms: is a positive regulation of MAPK cascade; is a regulation of ERK1 and ERK2 cascade
Regulates: positively regulates ERK1 and ERK2 cascade
Aspect: biological process
Evidence codes: IBA biological aspect of ancestor; IEA electronic annotation; ISS sequence or structural similarity

Genes annotated directly (3):
- FSHR (follicle stimulating hormone receptor): involved in, IEA; ISS
- NTRK1 (neurotrophic receptor tyrosine kinase 1): involved in, IEA; ISS
- PTPN11 (protein tyrosine phosphatase non-receptor type 11): involved in, ISS; IBA

Genes annotated directly: involved in, IEA (67):
A0A8V0XN35 AAED1 ACKR3 APP ARHGAP8 BMP2 BRAF CALCR CARD9 CD36 CRKL CSF1R DNAJC27 EGFR ERBB4 FERMT2 FFAR4 FGB FGF19 FGF23 FGF4 FGFR3 FGG FLT4 GAREM1
GCG GPNMB GPR55 HAND2 HRAS IGF1 KDR LOC107051449 MAP2K1 MAP3K12 MC5R MFHAS1 MIF MOS NGF NOTCH1 NOTCH2 NPS NPSR1 NRG1 OSGIN1 P2RY6 PDGFRB PHB2 PLA2G5
PRKCZ PTK2B PTPN22 PTPRC RAMP3 RAPGEF2 SEMA7A SERPINF2 SPRY2 SRC TEK TIRAP TNFAIP8L3 TNFRSF11A TNFSF11 TREM2 TRPV4

Genes annotated directly: involved in, IBA; IEA (8):
A0A8V0XIK0 ADCYAP1 ALKAL2 CD74 DSTYK FGFR4 GPER1 PDE8A

Genes annotated directly: involved in, IBA (7):
CD44, DUSP15, NDRG4, PDE8B, PDGFC, PDGFD, THPO
